Compound: estradiol valerate
Species: Homo sapiens
Database: DSigDB
Evidence: approved drug, PubChem bioassay activity

Targets (7):
- ADRB2 (adrenoceptor beta 2)
- IDH1 (isocitrate dehydrogenase (NADP(+)) 1): Potency 20.5962 uM
- KCNQ1 (potassium voltage-gated channel subfamily Q member 1)
- KCNE1 (potassium voltage-gated channel subfamily E regulatory subunit 1)
- ESR1 (estrogen receptor 1): Potency 0.0006 uM; Ratio Potency (uM) 0.00064799 uM
- AR (androgen receptor): Ratio Potency (uM) 0.239145 uM; Ratio Potency (uM) 4.09255 uM; Potency 4.7308 uM; Potency 5.3538 uM
- NR3C1 (nuclear receptor subfamily 3 group C member 1): Potency 9.5205 uM
